hair cell
Homo sapiens, Harmonizome dataset TISSUES Text-mining Tissue Protein Expression Evidence Scores

Hair cells are the sensory receptors of both the auditory system and the vestibular system in all vertebrates. In mammals, the auditory hair cells are located within the organ of Corti on a thin basilar membrane in the cochlea of the inner ear. (BRENDA Tissue and Enzyme Source Ontology, BTO_0004744)

Set type: tissue
Association: protein-tissue associations from automated text-mining of biomedical literature
Measurement: association by text-mining

Genes (491):
MYO7A ATOH1 CDH23 PCDH15 POU4F3 MYO15A WHRN ESPN MYO6 OTOF TMC1 TMC2 KCNQ4 CLRN1 MYO1C USH1C ATP2B2 PTPRQ BARHL1 PLS1 VANGL2 GJB2 HES5 MYO1E MCOLN3
TMIE CHRNA9 NOTCH1 BDNF NTF3 TECTB KCNMA1 NEUROG1 PTPRR HHLA1 ADGRV1 PJVK OSCAR CALB2 USH2A TPRN GFI1 JAG1 CTBP2 MYH15 CALB1 GRXCR1 CHRNA4 SOX2 VEZT
CALM3 CALM2 CALM1 STRC STRCP1 CASP3 TRIOBP MYO3A JAG2 OTOS TRPA1 OCM2 PDZD7 FCHSD1 PAX2 FOXI1 KCNJ10 SLC17A8 STT3A CLIC5 GJB6 OTOP1 NEUROD1 NOX3 LHFPL5
DNAH8 DNAJC5B FSCN1 WDR1 DNTT FZD6 TRPV4 CSN3 DLL1 CLDN14 JUN SMPX SYP PVALB CELSR1 MAPK8 SLC26A5 ACTG1 PRICKLE2 MYO1F EYA4 EPS8 OCM TMPRSS3 USH1G
SYBU TMC3 BMP4 FZD3 CABP4 ELMOD3 CIB2 KNCN DNER PRDM7 RIMBP2 OTOG GDNF SLC1A3 MISP MYO1B ATP2B1 HEY2 KCNE1 RDX MSRB3 MIR183 LOXHD1 KCNA10 PROX1
ENDOG HCN1 NTF4 TECTA ELMOD1 CDKN1B TRPC3 EYA1 SLC7A14 CNOT12 CHAT ISL1 SRRM4 FSCN2 MARCHF7 P2RX2 CAPN1 AP1B1 GATA3 OSBPL6 CLDN9 HMX3 PLBD1 PFN4 TMPRSS4
AIFM1 CASP9 DVL2 PTK7 VANGL1 DNAAF1 FGFR1 PLS3 POU4F1 KCNQ1 KIF9 EMILIN1 NES MIR96 CABP2 MYO1H FGF3 BSN MYO7B PFN2 FGF10 PFN1 MARVELD2 EPS8L2 POU4F2
CHRNA10 FGF20 ARSG ANKRD22 ARHGAP12 SLC26A4 SOX21 RPS19 HEY1 ELMOD2 MGAM PCDH11Y CDHR2 HCN2 KCNQ5 FBXO2 RYK HMG20B PITPNM1 PCDH11X FOXG1 HMX2 NGF MCOLN2 ARL5B
CAST GLB1 LFNG FGF1 ACTB MYO3B LMOD1 MYH1 CDKN2D CELSR2 POU3F4 CASP8 FGF2 SLC17A7 OPA1 LGR5 TBC1D24 EMG1 SYN1 CALCA ILDR1 CHRNA1 SHH TTYH1 NPTXR
NGFR PANX3 HSPA4 GRIA4 DNAJC5 KCNQ2 SLC31A2 KCNQ3 CELSR3 EVI5 SLC12A2 CDH7 TEKT2 CDKN1C SYT1 GPSM2 CDH4 MYCL RBPJ XIAP EZR EPB41L1 IFT140 IFT52 OTX1
SOX10 CDH20 SKP1 CDHR1 ATP8B1 ANK1 KIF3C TWF2 TBCE AQP6 CDH19 SIX1 RIPOR2 SLC12A7 RAB15 GFI1B SDF4 SYT4 CHRNG HPN SSTR1 PCDH18 CNGA3 BAX IGF1
MSN IFT172 KCNA2 NOTCH3 NECTIN1 PANX2 CPLX3 PKD1L3 SPRY3 SOD2 KCTD12 CDH1 VAMP1 DICER1 GSN NR2F1 EHD4 TUBA1A RGS9BP PYCR1 THRB BTD SYNJ2 ATP1B2 NOG
HES6 KCNAB1 OTOA FGFR3 SIK3 CGN OTOR TPM1 GJB3 BTAF1 NOTCH4 CAPRIN1 CIB1 ARHGAP17 RIC3 CBLN1 COCH WNT11 PROK2 PEF1 CARD10 TFB1M KCNK1 SCN11A EPB41
EMILIN2 HCN4 PLEKHG4 KIF3A ACHE MYH9 NMRK2 FZD7 CHST15 CHD7 NGEF FZD2 MYLK IFT57 ATP6AP1 NRARP FCHSD2 NUMB SLC16A6 KCNC1 RAB8B PANX1 MAP3K9 UNC45B AKT1
CDH2 CLDN12 SEMA6B TRPV5 TAOK1 METTL13 PARD6B ENOX1 SLC25A14 EFNA2 TP53 RGS18 CEBPG KCNMB1 SUN1 ODF2 GSDME TIMM8A PRDX3 AQP4 SYT2 COBL GPR139 WNT5A GSDMA
NLRP4 S100A3 DLX3 PDE6C SLC22A2 NOP2 ID3 OLFM1 AXIN2 SCN10A LMX1A EIF4G2 MAP1S CRIP2 EHD2 GRIN2A PCDH17 CNTF SEMA6D SPNS2 CSMD1 BCL2L1 IRF6 PCDH7 TRPV1
ALYREF PCDH9 EPHB3 HMX1 GLUL ACER3 SLC44A1 MBNL2 KRT86 EPHA4 NTSR1 MPP3 TXNRD2 FZR1 NSF RAB11B LIG3 SLC44A2 CNGA4 LMO3 TNS2 CACNA1D NEFM HOXB1 PLLP
PRICKLE1 KCNJ12 ARL2 ALG11 RPIA ERG CEP104 KCNA1 MAP1B KIF17 LSS SLC4A7 PCDH1 GAP43 FZD1 PACSIN1 KIF3B SCN8A S1PR3 SPAG6 ST3GAL5 FGF5 KARS1 GLS SPTB
TRPC1 ENTPD2 DNM3 SYPL1 DNAI1 TRPV2 GJC3 ITGA8 NEFH TPSG1 CAMLG LHX3 TJP1 SSTR2 KLF7 S1PR2 MECOM ATP2A2 TNFRSF1A SELENOM NEFL WNT7A BBS4 RB1 CIDEB
KLF10 SOX3 HES7 DLK1 HSF1 RAC3 TOB1 RAC1 FGFR2 TRPC5 ATP6V1B1 LRRC4C SYNJ1 VASP EPB41L2 SNX9
